proton transmembrane transporter activity
Candida albicans SC5314, Gene Ontology annotations

Enables the transfer of a proton from one side of a membrane to the other.

Identifier: GO:0015078
Synonyms: hydrogen ion transmembrane transporter activity; proton transporter activity
Parent terms: is a monoatomic cation transmembrane transporter activity
Child terms with annotated genes: cytochrome-c oxidase activity (12); quinol-cytochrome-c reductase activity (2); NADH dehydrogenase (ubiquinone) activity (12); P-type proton-exporting transporter activity (1); proton channel activity (15); solute:proton symporter activity (22); proton-transporting ATPase activity, rotational mechanism (14); metal cation:proton antiporter activity (4)
Aspect: molecular function
Evidence codes: IEA electronic annotation

Genes annotated directly: enables, IEA (9):
- CAALFM_C400330CA (F1F0 ATP synthase subunit e)
- ATP20 (F1F0 ATP synthase subunit g)
- VMA11 (H(+)-transporting V0 sector ATPase subunit c')
- CUP5 (H(+)-transporting V0 sector ATPase subunit c)
- ATP7 (F1F0 ATP synthase subunit d)
- ATP18 (F1F0 ATP synthase subunit i)
- CAALFM_C113280CA (H(+)-transporting V0 sector ATPase subunit c'')
- ATP4 (F1F0 ATP synthase subunit 4)
- VMA5 (H(+)-transporting V1 sector ATPase subunit C)

Further genes annotated to more specific terms (74):
- ALI1 (Ali1p)
- ATP1 (F1F0 ATP synthase subunit alpha)
- ATP14 (F1F0 ATP synthase subunit h)
- ATP16 (F1F0 ATP synthase subunit delta)
- ATP17 (F1F0 ATP synthase subunit f)
- ATP2 (F1F0 ATP synthase subunit beta)
- ATP3 (F1F0 ATP synthase subunit gamma)
- ATP5 (F1F0 ATP synthase subunit 5)
- ATP6 (ATPase subunit 6)
- ATP8 (ATPase subunit 8)
- ATP9 (ATPase subunit 9)
- CAALFM_C108610CA (uncharacterized protein)
- CAALFM_C110750CA (H(+)-transporting V0 sector ATPase subunit e)
- CAALFM_C209280CA (uncharacterized protein)
- CAALFM_C301540WA (uncharacterized protein)
- CAALFM_C603130WA (uncharacterized protein)
- CAALFM_CR10140WA (uncharacterized protein)
- CAALFM_CR10800CA (uncharacterized protein)
- CM_00220W
- CM_00230W
- CM_00240W
- CM_00250W
- CNH1 (Cnh1p)
- COB
- COX1
- COX2 (cytochrome oxidase subunit 2)
- COX3a (cytochrome oxidase subunit 3)
- COX3b (cytochrome oxidase subunit 3)
- COX5 (cytochrome c oxidase subunit Va)
- COX9 (cytochrome c oxidase subunit VIIa)
- FESUR1 (Fesur1p)
- HAK1 (Hak1p)
- HGT1 (Hgt1p)
- HGT10 (glucose-inactivated glycerol proton symporter)
- HGT12 (Hgt12p)
- HGT13 (Hgt13p)
- HGT14 (Hgt14p)
- HGT16 (Hgt16p)
- HGT17 (Hgt17p)
- HGT2 (Hgt2p)
- HGT3 (Hgt3p)
- HGT4 (glucose sensor)
- HGT5 (Hgt5p)
- HGT6 (hexose transporter)
- HGT7 (Hgt7p)
- HGT8 (Hgt8p)
- HGT9 (Hgt9p)
- ITR1 (myo-inositol transporter)
- MAL31 (maltose permease)
- NAD1 (NADH dehydrogenase subunit 1)
- NAD2 (NADH dehydrogenase subunit 2)
- NAD3 (NADH dehydrogenase subunit 3)
- NAD4 (NADH dehydrogenase subunit 4)
- NAD4L (NADH dehydrogenase subunit 4L)
- NAD5 (NADH dehydrogenase subunit 5)
- NAD6 (NADH dehydrogenase subunit 6)
- NDH51 (Ndh51p)
- NHX1 (bifunctional K:H/Na:H antiporter)
- NUC2 (Nuc2p)
- NUP (Nupp)
- PMA1 (H(+)-exporting P2-type ATPase)
- RIP1 (ubiquinol--cytochrome-c reductase catalytic subunit)
- STV1 (Stv1p)
- TFP1 (H(+)-transporting V1 sector ATPase subunit A)
- UGA4 (Uga4p)
- VCX1 (Vcx1p)
- VHT1
- VMA10 (H(+)-transporting V1 sector ATPase subunit G)
- VMA13 (H(+)-transporting V1 sector ATPase subunit H)
- VMA4 (H(+)-transporting V1 sector ATPase subunit E)
- VMA6
- VMA7 (H(+)-transporting V1 sector ATPase subunit F)
- VMA8 (H(+)-transporting V1 sector ATPase subunit D)
- VPH1 (H(+)-transporting V0 sector ATPase subunit a)
